Relations of Homo sapiens TEFM in curated interaction databases, through Pathway Commons

TEFM interacts with A2ML1 (BioGRID) [PMID 33961781]; AARS2 (BioGRID) [PMID 34079125]; ACAD9 (BioGRID) [PMID 32877691]; ACADVL (BioGRID) [PMID 32877691]; ACOT1 (BioGRID) [PMID 32877691]; ACOT2 (BioGRID) [PMID 32877691]; ACP3 (BioGRID) [PMID 33961781]; AFG3L2 (BioGRID) [PMID 32877691]; ANOS1 (BioGRID) [PMID 33961781]; APOBEC3C (BioGRID) [PMID 33961781]; APOD (BioGRID) [PMID 33961781]; ARIH1 (IntAct/BioGRID) [PMID 27565346, 28514442, 33961781]; ATP5PB (BioGRID) [PMID 32877691]; ATPAF1 (BioGRID) [PMID 32877691]; AUH (BioGRID) [PMID 32877691]; AZGP1 (BioGRID) [PMID 33961781]; BRD7 (BioGRID) [PMID 30940648]; CAPNS2 (BioGRID) [PMID 33961781]; CCDC90B (BioGRID) [PMID 32877691]; CD44 (IntAct/BioGRID) [PMID 28514442, 33961781]; CD6 (BioGRID) [PMID 33961781]; CDK5RAP1 (BioGRID) [PMID 32877691]; CHCHD1 (BioGRID) [PMID 32877691]; CLPP (BioGRID) [PMID 32628020]; CLPX (BioGRID) [PMID 32877691].
TEFM interacts with CLUH (IntAct/BioGRID) [PMID 27173435]; COQ5 (BioGRID) [PMID 32877691]; COX4I1 (BioGRID) [PMID 32877691]; COX5A (BioGRID) [PMID 32877691]; COX8A (BioGRID) [PMID 34079125]; CPA4 (BioGRID) [PMID 33961781]; CRABP2 (BioGRID) [PMID 33961781]; CS (BioGRID) [PMID 34079125]; CSPG5 (BioGRID) [PMID 33961781]; CST6 (BioGRID) [PMID 33961781]; CTSH (BioGRID) [PMID 33961781]; CTSV (BioGRID) [PMID 33961781]; CUL3 (IntAct/BioGRID) [PMID 21145461]; DAP3 (BioGRID) [PMID 32877691]; DDRGK1 (BioGRID) [PMID 32807901]; DECR1 (BioGRID) [PMID 32877691]; DGKZ (BioGRID) [PMID 33961781]; DHX30 (IntAct/BioGRID) [PMID 21278163, 32877691]; DLST (BioGRID) [PMID 32877691]; DRG1 (BioGRID) [PMID 35271311]; ECHS1 (BioGRID) [PMID 32877691]; ECM1 (BioGRID) [PMID 33961781]; ELAC2 (BioGRID) [PMID 32877691]; ERMP1 (BioGRID) [PMID 33961781]; ESR1 (IntAct/BioGRID) [PMID 31527615].
TEFM interacts with ETFA (BioGRID) [PMID 32877691]; ETFB (BioGRID) [PMID 32877691]; EVPL (BioGRID) [PMID 33961781]; FAXC (BioGRID) [PMID 33961781]; FBXW7 (BioGRID) [PMID 33658012]; GABARAP (IntAct) [PMID 20562859]; GADD45GIP1 (BioGRID) [PMID 33961781]; GDA (BioGRID) [PMID 33961781]; GKAP1 (IntAct/BioGRID) [PMID 27173435]; GLS (BioGRID) [PMID 32877691]; GM2A (BioGRID) [PMID 33961781]; GRSF1 (BioGRID) [PMID 32877691]; GSDMA (BioGRID) [PMID 33961781]; GTPBP6 (BioGRID) [PMID 32877691]; HAL (BioGRID) [PMID 33961781]; HDLBP (BioGRID) [PMID 36244648]; HECTD3 (BioGRID) [PMID 33961781]; HINT2 (BioGRID) [PMID 32877691]; HNF4A (BIND) [PMID 14988562]; HPSE (BioGRID) [PMID 33961781]; HSPA9 (BioGRID) [PMID 32877691]; IARS2 (BioGRID) [PMID 32877691]; IMMP2L (IntAct/BioGRID) [PMID 31617661]; IMPA2 (BioGRID) [PMID 33961781]; INO80E (BioGRID) [PMID 33961781].
TEFM interacts with IVL (BioGRID) [PMID 33961781]; KBTBD7 (IntAct/BioGRID) [PMID 20562859, 26496610, 28514442, 32877691, 33961781]; KGD4 (BioGRID) [PMID 32877691]; KLK10 (BioGRID) [PMID 33961781]; KLK5 (BioGRID) [PMID 33961781]; KPNA4 (BioGRID) [PMID 35271311]; KPRP (BioGRID) [PMID 33961781]; LCN2 (BioGRID) [PMID 33961781]; LETM1 (BioGRID) [PMID 32877691]; LRPPRC (BioGRID) [PMID 32877691]; LRRC17 (BioGRID) [PMID 33961781]; MAEA (BioGRID) [PMID 33961781]; MCUR1 (BioGRID) [PMID 32877691]; METTL15 (BioGRID) [PMID 32877691]; METTL17 (BioGRID) [PMID 32877691]; MMAB (BioGRID) [PMID 32877691]; MRPL11 (BioGRID) [PMID 32877691]; MRPL12 (BioGRID) [PMID 32877691]; MRPL13 (IntAct) [PMID 21278163]; MRPL15 (IntAct) [PMID 21278163]; MRPL19 (BioGRID) [PMID 32877691]; MRPL20 (BioGRID) [PMID 32877691]; MRPL21 (BioGRID) [PMID 32877691]; MRPL23 (BioGRID) [PMID 32877691]; MRPL24 (BioGRID) [PMID 32877691].
TEFM interacts with MRPL3 (BioGRID) [PMID 32877691]; MRPL37 (BioGRID) [PMID 32877691]; MRPL39 (IntAct) [PMID 21278163]; MRPL4 (IntAct/BioGRID) [PMID 21278163, 32877691]; MRPL41 (BioGRID) [PMID 32877691]; MRPL44 (BioGRID) [PMID 32877691]; MRPL45 (BioGRID) [PMID 32877691]; MRPL46 (BioGRID) [PMID 32877691]; MRPL47 (BioGRID) [PMID 32877691]; MRPL50 (BioGRID) [PMID 32877691]; MRPL58 (IntAct/BioGRID) [PMID 20186120, 32877691]; MRPS10 (BioGRID) [PMID 32877691]; MRPS12 (IntAct/BioGRID) [PMID 21278163, 32877691]; MRPS14 (BioGRID) [PMID 32877691]; MRPS16 (BioGRID) [PMID 32877691]; MRPS17 (BioGRID) [PMID 32877691]; MRPS18B (BioGRID) [PMID 32877691]; MRPS2 (BioGRID) [PMID 32877691]; MRPS22 (BioGRID) [PMID 32877691]; MRPS23 (IntAct/BioGRID) [PMID 21278163, 32877691]; MRPS24 (BioGRID) [PMID 32877691]; MRPS25 (BioGRID) [PMID 32877691]; MRPS26 (BioGRID) [PMID 32877691]; MRPS27 (BioGRID) [PMID 32877691]; MRPS28 (BioGRID) [PMID 32877691].
TEFM interacts with MRPS31 (BioGRID) [PMID 32877691]; MRPS33 (BioGRID) [PMID 32877691]; MRPS34 (BioGRID) [PMID 32877691]; MRPS35 (BioGRID) [PMID 32877691]; MRPS5 (BioGRID) [PMID 32877691]; MRPS6 (BioGRID) [PMID 32877691]; MRPS7 (BioGRID) [PMID 32877691]; MRPS9 (BioGRID) [PMID 32877691]; MRRF (BioGRID) [PMID 32877691]; MTERF3 (BioGRID) [PMID 32877691]; MTG2 (BioGRID) [PMID 32877691]; MTIF2 (BioGRID) [PMID 32877691]; MTIF3 (BioGRID) [PMID 32877691]; MTNAP1 (BioGRID) [PMID 32877691]; MTPAP (BioGRID) [PMID 32877691]; MTRES1 (BioGRID) [PMID 32877691]; MTRF1 (BioGRID) [PMID 32877691]; MTRF1L (BioGRID) [PMID 32877691]; MTRFR (BioGRID) [PMID 32877691]; NCCRP1 (BioGRID) [PMID 33961781]; NDUFA12 (BioGRID) [PMID 32877691]; NDUFA2 (BioGRID) [PMID 32877691]; NDUFA5 (BioGRID) [PMID 32877691]; NDUFA6 (BioGRID) [PMID 32877691]; NDUFA7 (BioGRID) [PMID 32877691].
TEFM interacts with NDUFA9 (BioGRID) [PMID 32877691]; NDUFS1 (BioGRID) [PMID 32877691]; NDUFS2 (BioGRID) [PMID 32877691]; NDUFS3 (BioGRID) [PMID 32877691]; NDUFS4 (BioGRID) [PMID 32877691]; NDUFS6 (BioGRID) [PMID 32877691]; NDUFS7 (BioGRID) [PMID 32877691]; NDUFS8 (BioGRID) [PMID 32877691]; NDUFV1 (BioGRID) [PMID 32877691]; NDUFV2 (BioGRID) [PMID 32877691]; NDUFV3 (BioGRID) [PMID 32877691]; NFS1 (BioGRID) [PMID 32877691]; NIPSNAP1 (BioGRID) [PMID 32877691]; NME4 (BioGRID) [PMID 32877691]; NPHP4 (IntAct/BioGRID) [PMID 27173435]; NR3C1 (BioGRID) [PMID 31182584]; OGDH (BioGRID) [PMID 32877691]; PDHA1 (BioGRID) [PMID 32877691, 34079125]; PMPCA (BioGRID) [PMID 32877691]; POF1B (BioGRID) [PMID 33961781]; POLDIP2 (BioGRID) [PMID 32877691]; POLG (BioGRID) [PMID 32877691]; POLRMT (IntAct/BioGRID) [PMID 21278163, 32877691]; PPIF (BioGRID) [PMID 32877691]; PPL (BioGRID) [PMID 33961781].
TEFM interacts with PPP1CC (BioGRID) [PMID 23080069]; PSPC1 (BioGRID) [PMID 35271311]; PTCD3 (IntAct/BioGRID) [PMID 21278163, 32877691]; PTMA (BioGRID) [PMID 35271311]; PYCR1 (BioGRID) [PMID 32877691]; PYCR2 (BioGRID) [PMID 32877691]; QSOX1 (BioGRID) [PMID 33961781]; RACK1 (BioGRID) [PMID 35271311]; RAF1 (BioGRID) [PMID 36244648]; RCC1L (BioGRID) [PMID 27667664]; RECQL4 (BioGRID) [PMID 29229926]; RMND1 (BioGRID) [PMID 32877691]; RNASE7 (BioGRID) [PMID 33961781]; RPGRIP1L (IntAct/BioGRID) [PMID 27173435]; RPL19 (BioGRID) [PMID 35271311]; RPL4 (BioGRID) [PMID 33961781]; RPP25L (IntAct/BioGRID) [PMID 27173435]; RPS16 (BioGRID) [PMID 35271311]; RTN4IP1 (BioGRID) [PMID 32877691]; S100A9 (BioGRID) [PMID 33961781]; S100P (BioGRID) [PMID 33961781]; SBSN (BioGRID) [PMID 33961781]; SDC2 (IntAct/BioGRID) [PMID 28514442, 33961781]; SDR9C7 (BioGRID) [PMID 33961781]; SERPINA12 (BioGRID) [PMID 33961781].
TEFM interacts with SERPINA3 (BioGRID) [PMID 33961781]; SERPINB3 (BioGRID) [PMID 33961781]; SERPINB4 (BioGRID) [PMID 33961781]; SERPINB7 (BioGRID) [PMID 33961781]; SHMT2 (BioGRID) [PMID 32877691]; SLIRP (BioGRID) [PMID 32877691]; SNRNP70 (BioGRID) [PMID 29802200]; SPCS2 (IntAct/HPRD) [PMID 16169070]; SRP9 (BioGRID) [PMID 35271311]; TACO1 (BioGRID) [PMID 32877691]; TARS2 (BioGRID) [PMID 32877691]; TFAM (BioGRID) [PMID 32877691]; TGM1 (BioGRID) [PMID 33961781]; TIMM44 (BioGRID) [PMID 32877691]; TRMT10C (BioGRID) [PMID 32877691]; TSFM (BioGRID) [PMID 32877691]; TWNK (BioGRID) [PMID 32877691]; TYMP (BioGRID) [PMID 33961781]; VARS2 (BioGRID) [PMID 32877691]; ZUP1 (BioGRID) [PMID 29576527]; ZZEF1 (BioGRID) [PMID 33961781].